GO term: chemokine (C-C motif) ligand 12 binding
Species: Homo sapiens
Database: Gene Ontology annotations
Description: Binding to chemokine (C-C motif) ligand 12.
Identifier: GO:0035716
Synonyms: CCL12 binding
Parent terms: is a C-C chemokine binding
Aspect: molecular function
Evidence codes: IEA electronic annotation

Genes annotated directly (1):
- CCR2 (C-C motif chemokine receptor 2): enables, IEA
